PMC3921136-CIN-13-2014-021-s001.pdf-228-ZNF572 ZNF572
Homo sapiens, Enrichr library Rummagene transcription factors

Study: PMC3921136
Set type: gene sets mined from supplementary tables of open-access papers
Resource: https://rummagene.com/

Genes (40):
ZNF124 ZNF136 ZNF160 ZNF347 ZNF574 ZNF575 ZNF579 ZNF580 ZNF582 ZNF583 ZNF585A ZNF585B ZNF592 ZNF597 ZNF598 ZNF606 ZNF608 ZNF618 ZNF622 ZNF623 ZNF629 ZNF638 ZNF639 ZNF641 ZNF644
ZNF646 ZNF652 ZNF653 ZNF654 ZNF655 ZNF664 ZNF665 ZNF667 ZNF668 ZNF670 ZNF672 ZNF683 ZNF687 ZNF688 ZNF880
